10-formyltetrahydrofolate catabolic process
Sus scrofa, Gene Ontology annotations

The chemical reactions and pathways resulting in the breakdown of 10-formyltetrahydrofolate, the formylated derivative of tetrahydrofolate.

Identifier: GO:0009258
Synonyms: 10-formyl-THF catabolic process; 10-formyl-THF catabolism; 10-formyltetrahydrofolate breakdown; 10-formyltetrahydrofolate catabolism; 10-formyltetrahydrofolate degradation
Parent terms: is a 10-formyltetrahydrofolate metabolic process; is a folic acid-containing compound catabolic process; is a dicarboxylic acid catabolic process
Aspect: biological process
Evidence codes: IBA biological aspect of ancestor; IEA electronic annotation

Genes annotated directly (2):
- ALDH1L1 (aldehyde dehydrogenase 1 family member L1): involved in, IEA; IBA
- ALDH1L2 (aldehyde dehydrogenase 1 family member L2): involved in, IEA; IBA
